# SRSF11

Organism: Homo sapiens
Source: miEAA, miRTarBase mature

microRNAs (44):
- hsa-miR-100-3p
- hsa-miR-126-5p
- hsa-miR-127-5p
- hsa-miR-181b-2-3p
- hsa-miR-181b-3p
- hsa-miR-186-5p
- hsa-miR-21-5p
- hsa-miR-217-5p
- hsa-miR-3171
- hsa-miR-3190-3p
- hsa-miR-3609
- hsa-miR-3662
- hsa-miR-3668
- hsa-miR-3682-5p
- hsa-miR-376a-2-5p
- hsa-miR-376a-3p
- hsa-miR-376a-5p
- hsa-miR-3928-5p
- hsa-miR-3935
- hsa-miR-3974
- hsa-miR-423-5p
- hsa-miR-4418
- hsa-miR-4420
- hsa-miR-4491
- hsa-miR-4657
- hsa-miR-4738-3p
- hsa-miR-493-3p
- hsa-miR-4999-3p
- hsa-miR-509-3-5p
- hsa-miR-509-5p
- hsa-miR-510-3p
- hsa-miR-5195-5p
- hsa-miR-548ah-5p
- hsa-miR-548az-5p
- hsa-miR-548t-5p
- hsa-miR-556-3p
- hsa-miR-576-3p
- hsa-miR-6505-5p
- hsa-miR-653-3p
- hsa-miR-6806-3p
- hsa-miR-6807-3p
- hsa-miR-6832-3p
- hsa-miR-6833-5p
- hsa-miR-944
